Disease: Drug-induced depressive state
Species: Homo sapiens
Database: DisGeNET, all sources
UMLS: C0338715
Class: Mental or Behavioral Dysfunction

Score 0.3 or more (12):
- AQP4 (aquaporin 4)
- BDNF (brain derived neurotrophic factor)
- CBS (cystathionine beta-synthase)
- MAPK14 (mitogen-activated protein kinase 14)
- HCRT (hypocretin neuropeptide precursor)
- IFNAR1 (interferon alpha and beta receptor subunit 1)
- IFNG (interferon gamma)
- IL6 (interleukin 6)
- OAS2 (2'-5'-oligoadenylate synthetase 2)
- PLA2G1B (phospholipase A2 group IB)
- SLC6A4 (solute carrier family 6 member 4)
- GAL (galanin and GMAP prepropeptide)

Score below 0.1, mostly text-mined (1):
- HTR2C (5-hydroxytryptamine receptor 2C)
